# mRNA processing (GO:0006397)

Organism: Caenorhabditis elegans
Source: WormEnrichr library GO Biological Process AutoRIF
Set type: genes linked to the term through PubMed papers that mention both

Genes (74):
- let-711 (CCR4-NOT transcription complex subunit let-711)
- mev-1 (Succinate dehydrogenase cytochrome b560 subunit, mitochondrial)
- ser-2 (G-protein coupled receptors family 1 profile domain-containing protein;Tyramine receptor Ser-2)
- lin-28 (Protein lin-28)
- rtcb-1 (RNA-splicing ligase RtcB homolog)
- sym-4 (WD repeat-containing protein 44)
- pfs-2 (pre-mRNA 3' end processing protein pfs-2)
- msp-152 (Major sperm protein 152)
- rnst-2 (Ribonuclease T2 protein rnst-2)
- cids-2 (CID domain-containing protein)
- puf-7 (Pumilio domain-containing protein 7)
- unc-44 (AO66 ankyrin;Ankyrin-2;Trans-sialidase;UNC-44;ZU5 domain-containing protein)
- fog-1 (RRM domain-containing protein)
- gld-4 (Poly(A) RNA polymerase gld-4)
- fbf-1 (Fem-3 mRNA-binding factor 1)
- smu-2 (Smu-2 suppressor of mec-8 and unc-52 protein)
- ego-1 (RNA-directed RNA polymerase)
- mec-8 (RRM domain-containing protein)
- unc-60 (Actin-depolymerizing factor 2)
- tcer-1 (Transcription elongation regulator 1;WW domain-containing protein)
- dhc-1 (Dynein heavy chain, cytoplasmic)
- lin-41 (Protein lin-41)
- cdc-42 (Cell division control protein 42 homolog)
- skn-1 (BZIP domain-containing protein;Protein skinhead-1)
- ife-2 (Eukaryotic translation initiation factor 4E-2)
- sup-12 (RRM domain-containing protein)
- mrpl-36 (Ribosomal protein)
- lin-14 (Protein lin-14)
- sdn-1 (Syndecan;putative syndecan)
- daf-16 (Forkhead box protein O)
- mex-3 (Growth-regulating factor;K Homology domain-containing protein)
- qua-1 (Protein qua-1)
- chn-1 (E3 ubiquitin-protein ligase CHIP)
- glh-1 (ATP-dependent RNA helicase glh-1)
- dlk-1 (Mitogen-activated protein kinase kinase kinase dlk-1)
- ser-5 (G-protein coupled receptors family 1 profile domain-containing protein)
- grh-1 (GRHL1/CP2 C-terminal domain-containing protein;Grainyhead-like protein 1 homolog;Grh/CP2 DB domain-containing protein)
- fog-2 (F-box domain-containing protein)
- fem-3 (Sex-determination protein fem-3)
- lig-4 (DNA ligase IV)
- cgh-1 (ATP-dependent RNA helicase cgh-1)
- F15E6.3 (Glycine-rich cell wall structural protein)
- rme-2 (EGF-like domain-containing protein)
- alg-1 (Protein argonaute-1)
- mel-46 (ATP-dependent RNA helicase;Helicase C-terminal domain-containing protein)
- sym-3 (C2 NT-type domain-containing protein)
- cep-1 (Transcription factor cep-1)
- drh-3 (Helicase ATP-binding domain-containing protein)
- hbl-1 (C2H2-type domain-containing protein;Hunchback-like protein)
- ced-3 (Cell death protein 3 subunit p17)
- zif-1 (Zinc finger-interacting factor 1)
- gcs-1 (Glutamate--cysteine ligase)
- puf-8 (PUM-HD domain-containing protein)
- daf-2 (Insulin-like receptor subunit beta;Protein kinase domain-containing protein;receptor protein-tyrosine kinase)
- sfa-1 (Branchpoint-bridging protein)
- sydn-1 (Synaptic defective enhancer 1)
- unc-52 (Basement membrane proteoglycan;Basement membrane-specific heparan sulfate proteoglycan core protein;Ig-like domain-containing protein)
- emb-4 (AAA_12 domain-containing protein;DNA2/NAM7 helicase-like C-terminal domain-containing protein;Intron-binding protein aquarius)
- ain-1 (ALG-1 INteracting protein)
- fog-3 (Anti-proliferative protein domain-containing protein)
- hip-1 (STI1 domain-containing protein)
- pal-1 (Homeobox protein pal-1)
- puf-5 (Pumilio domain-containing protein 5)
- gld-1 (Female germline-specific tumor suppressor gld-1)
- mec-2 (Band 7 domain-containing protein;Mechanosensory protein 2)
- patr-1 (Protein PAT1 homolog 1)
- ain-2 (ALG-1)
- ssup-72 (RNA polymerase II subunit A C-terminal domain phosphatase ssup-72)
- kgb-1 (GLH-binding kinase 1)
- fbf-2 (Fem-3 mRNA-binding factor 2)
- edc-3 (DFDF domain-containing protein)
- fbn-1 (EGF-like domain-containing protein)
- hrde-1 (Argonaute protein hrde-1)
- ncbp-2 (Nuclear cap-binding protein subunit 2)
